Organism: Homo sapiens
Source: ChEA3 tissue library, lymphatic
Content: genes co-expressed with the factor in samples of this tissue

Co-expressed genes (299):
LILRP2, NCR2, NCF4, ARL6IP6, AC254944.1, GU182353.1, PREX1, STAT1, MFNG, HPS3, LPXN, CXCR6, CKAP2L, RORC, SELPLG, TPMT, CMTM6, UBA52P6, LINGO4, LZTS1, IL32, SIGLEC7, TEX30, FES, NEK2P4,
GBP5, CISH, SLC35G1, TMEM106C, STON1, SLC35F6, POGLUT2, SOS1, CTD-2158P22.4, AC243687.1, GAPDHP75, TAP1, LACC1, ETV7, RGS6, RP11-934B9.3, NCR1, LINC02694, ELOVL6, ASB2, RBPJ, IL26, RRM2, GLO1, NMUR1,
RP11-154D3.1, HTATSF1P2, ASF1B, ACTG1P11, ACTG1P2, CLIC1, GPR15, FBXO5, IRF9, NOC2LP1, CTD-2228K2.1, UBE2C, GDE1, RP11-196I18.3, RP11-504G3.4, RP11-615J4.4, AURKB, B3GALT5, GYG1, EXOC2, DCAF11, WDR54, PGBD1, GALNT4, PIGS,
RPEP5, PSTPIP2, CENPCP1, MYO1F, PSMA1, CCDC74B, APOL4, ARHGEF33, RPS6KA5, IRF5, CENPL, RP4-641G12.4, MPZL3, MYL12A, GOT2P2, CD58, IGHEP2, APOBEC3B, PIMREG, EIF4EP2, CPNE7, ID2, EDC3, TAF1B, AC073465.3,
DPP4, THAP10, CDCA4, TPI1, DCPH1, HMGN2P17, CFL1, ENO1, VCF1, ALDOC, CDC25C, RP11-12M9.4, EXOSC3P1, TOE1, MAP3K7, CAP1, SLF1, NCR3, TOR1A, E2F8, PRF1, ACAA2, MPG, PSAT1P1, RP11-193H5.8,
KCNAB2, TM6SF1, LRR1, MAD2L1BP, IL12RB1, JAML, GAPDHP32, RPUSD3, AC007325.1, IKZF4, NRM, TMEM230, RP11-298A10.2, SLC16A3, FSD1, OAS3, CCR3, PRAM1, JAGN1, PIGV, POC1A, DOK1, TBC1D31, STK24P1, RIOK3,
RAP1B, EIF5A2, RAD51, TMEM200A, NDUFS8, CDCA5, AP2B1, TRIP13, POLE2, KPNA2, PRSS38, OSTF1, STARD4, NOD2, FAM32A, RP11-307P22.1, CTD-3187F8.6, PISD, GGT2P, GSTP1P1, KEAP1, NQO1, FEN1, ADAM8, RP11-452D12.1,
B3GNT8, B4GALNT1, ISOC1, RNF4, ANO7, ZWILCH, HERC6, RP1-145M24.1, SLFN12L, SLC35G6, UEVLD, PSME2P2, CRYBG2, CD96, MORN2, AC093106.4, BACC1, SHKBP1, STN1, CSNK2B, PPIL1, TK1, FANCG, EPSTI1, CKLF-CMTM1,
ATP8B4, ACTBP9, DUSP12, SPDYE21, TBK1, PARP4P2, BUB3, CENPS-CORT, PGAM1, ATP5F1BP1, EFCAB8, RP11-8H2.1, PSAT1, SMIM12, TALDO1, RP11-959F10.5, EEF1B2P4, SHMT2, RDM1, RPSAP6, DGLUCY, CCND2, NHLRC4, BIVM, G3BP1,
ACTBP8, CAB39P1, SPCS2P4, CNEP1R1, RP11-252I14.2, CHMP1A, BBS12, CTC-448F2.3, CCNA2, ATPSCKMT, C5orf22, PPP2R5D, NPBWR1, RP11-81B10.2, CDK1, SLC35A4, PCIF1, EPOR, GAPDHP65, SH2D3C, ACTBP7, BYSL, MTFR2, CCDC134, ADRB2,
AC010970.2, ERI1, RACGAP1, KIF22, ACAT2, KIF24, RP11-298A10.1, AKR1C7P, HCG4B, GAPDHP69, HK1, GAPDHP21, DAZAP2, FBXW9, HSPE1P13, STIL, MGAT5B, YWHAQ, GPR68, UBE2F-SCLY, NFXL1, HNRNPA1P74, RAC2, PGAM1P12, DDX10P1,
RP11-64K7.1, PGK1, GMNN, SNRPB, CDC20, DTL, CTC-303L1.1, CENPK, UQCC1, CEP15, HROB, RP11-375N9.2, ARPC2, SLA, TTC31, CHAC2, PSMB8, CTD-2313D3.1, AC083899.3, PPCDC, RP11-420H19.3, NELFE, RAB8A, SIGLEC17P

Transcription factor: AHRR (aryl hydrocarbon receptor repressor)
